Organism: Mus musculus
Source: miEAA, NPInter mature

microRNAs (5):
- mmu-miR-344e-3p
- mmu-miR-433-3p
- mmu-miR-344d-3p
- mmu-miR-410-3p
- mmu-miR-384-3p

microRNA set: Atp5o
